# purine nucleotide metabolic process

Organism: Candida dubliniensis CD36
Source: Gene Ontology annotations
Aspect: biological process
Evidence codes: IEA electronic annotation

The chemical reactions and pathways involving a purine nucleotide, a compound consisting of nucleoside (a purine base linked to a deoxyribose or ribose sugar) esterified with a phosphate group at either the 3' or 5'-hydroxyl group of the sugar.

Genes annotated directly (1):
- GUK1 (guanylate kinase): acts upstream of or within, IEA

Further genes annotated to more specific terms (33):
- ADE1 (phosphoribosylaminoimidazolesuccinocarboxamide synthase)
- ADE12 (adenylosuccinate synthase)
- ADE13 (adenylosuccinase)
- ADE17 (bifunctional phosphoribosylaminoimidazolecarboxamide formyltransferase/IMP cyclohydrolase)
- ADE2 (phosphoribosylaminoimidazole carboxylase)
- ADE5,7 (bifunctional aminoimidazole ribotide synthase/glycinamide ribotide synthase)
- ADE6 (phosphoribosylformylglycinamidine synthase)
- APT1 (adenine phosphoribosyltransferase)
- ATP1 (F1F0 ATP synthase subunit alpha)
- ATP2 (F1F0 ATP synthase subunit beta)
- CD36_07360 (nicotinate-nucleotide diphosphorylase (carboxylating))
- CD36_08000 (kynureninase)
- CD36_12310 (nicotinamide-nucleotide adenylyltransferase)
- CD36_18110 (AMP deaminase)
- CD36_18990 (gluconokinase)
- CD36_24040 (uncharacterized protein)
- CD36_52040 (polyphosphatase)
- CD36_63930 (uncharacterized protein)
- CD36_86040 (NADH/NAD(+) kinase)
- CDC19 (pyruvate kinase)
- CYR1 (adenylate cyclase)
- GLK4 (Glk4p)
- GND1 (phosphogluconate dehydrogenase (decarboxylating))
- GPM2 (Gpm2p)
- IMH3 (IMP dehydrogenase)
- NPT1 (nicotinate phosphoribosyltransferase)
- PDE1 (3',5'-cyclic-nucleotide phosphodiesterase PDE1)
- POS5 (NADH kinase)
- RKI1 (ribose-5-phosphate isomerase)
- SOL3 (6-phosphogluconolactonase)
- TPI1 (triose-phosphate isomerase)
- VMA2 (H(+)-transporting V1 sector ATPase subunit B)
- YNK1 (nucleoside diphosphate kinase)

Identifier: GO:0006163
Synonyms: purine nucleotide metabolism
Parent terms: is a nucleotide metabolic process; is a purine-containing compound metabolic process
Child terms with annotated genes: purine nucleotide biosynthetic process (18); purine nucleotide catabolic process (8); NADP+ metabolic process (4); purine ribonucleotide metabolic process (23); NAD+ metabolic process (6); cyclic purine nucleotide metabolic process (2)
